# Highly expressed in Fibroblast skin

Organism: Rattus norvegicus
Source: miEAA, Cellular miRNAome Highly expressed mature

microRNAs (11):
- rno-let-7c-5p
- rno-let-7f-5p
- rno-miR-100-5p
- rno-miR-10a-5p
- rno-miR-10b-5p
- rno-miR-21-5p
- rno-miR-22-3p
- rno-miR-221-3p
- rno-miR-222-3p
- rno-miR-29a-3p
- rno-miR-92a-3p
